PRADC1 (Homo sapiens): relations recorded in MSigDB transcription factor motif sets

PRADC1 has its expression controlled by ATP12A; ELK1; GABPA; GABPB2; MEIS1; SP1; SPI1; VDR.